NR5A1 (nuclear receptor subfamily 5 group A member 1)
Homo sapiens, ChEA3 tissue library, retina

Content: genes co-expressed with the factor in samples of this tissue

Co-expressed genes (300):
UROC1, RP4-668E10.2, RP11-270L13.1, RP11-393M18.5, ROBO2P1, RP11-173E2.1, CTD-2007F2.1, KNOP1P4, RP11-499P1.1, NIPA2P1, RP11-32P22.1, RPS3AP17, IL2, RP11-310A13.2, DUX4L1, DUX4L2, DUX4L3, DUX4L5, DUX4L6, DEFB133, RP4-668E10.3, RP11-269M20.2, AC068135.1, RP11-415H23.4, RP11-49G2.4,
AP000648.6, TRIAP1P1, RP13-225O21.5, RP4-735N21.1, CNN2P10, ACTL8, AC006499.4, RP11-706C16.13, RP3-481F12.1, RP11-641C17.4, TPMTP2, RP11-602M11.4, SHISAL2B, RPL7L1P2, RP11-293G6__B.8, DHFRP2, MTATP6P30, RP11-10A2.1, TRIM60P17, RP11-556G22.1, RP11-641C17.3, CRISP2, RPL7P39, NMD3P1, CTD-2108O9.4,
ARAFP3, RP11-119H12.5, MROH9, H1-6, OR2W6P, TRIM51CP, NUDT19P5, RP3-366N23.4, PRAMEF9, RP11-432I13.6, FKBP1AP3, FMO8P, PGAM1P10, NPFF, RP11-746P2.6, RP11-432I13.5, GS1-124K5.8, HMGB1P46, RP11-708L7.9, RAP1BP2, RP11-479I16.2, RP11-534P19.1, EGR4, HTR6, RP11-1217F2.22,
RP11-445P19.2, OR13Z3P, MTND1P36, RP11-134G8.2, RP11-819M15.1, H4C10P, SUMO2P14, VENTXP3, RP11-224O19.4, FOXD4, U91328.2, FMO10P, RP11-165N19.2, OR13A1, KLRG2, CTD-2526L21.3, AMN, MTCO3P15, CALHM6, RP13-395E19.4, AC090625.1, PRAMEF26, C3orf80, RP11-422P24.9, RP11-480G3.1,
AC080002.1, MTND5P40, RP1-66H9.1, RP1-62D2.4, CBLIF, MARK2P15, ARL2BPP4, RP11-261B23.1, RP11-324E6.4, FDPSP1, RP11-484M3.5, EDDM3CP, RP11-365D9.1, RP11-71H17.1, RP11-5A11.2, GTF3AP5, RP11-735A19.2, RP11-423F24.3, CTD-2651C21.3, CTD-2560C21.1, RCC2P6, GPR151, TGIF2P1, CCNL2P1, RP11-535M15.2,
RP11-119H12.4, OR2B2, RP11-432M8.8, SLC66A2P1, RP11-810D13.1, ASCL5, CTD-2285G11.1, RPS7P7, RP11-241F15.10, DPRXP2, CTD-2266L18.1, AC243790.1, FRG1KP, AL162151.3, PPIHP1, RP11-296O14.2, AC006499.1, RP11-334A14.2, RP11-73B2.6, RP11-288D15.1, RP11-592H6.3, RP11-18B3.2, MS4A13, KRT18P7, CTC-422A18.2,
RP11-214O14.1, RP11-449H3.2, RPL30P7, MTATP6P15, MTCO1P15, NDUFAF4P4, CYCSP29, RP4-581O6.1, RP11-351E7.2, RPL4P2, CICP5, RP11-436M15.1, RPL5P8, RP11-63K6.1, ADH5P3, RP11-390G14.1, EIF4A1P11, RP11-956A19.1, FSCN1P1, KARS1P1, EIF1P1, RP11-39E3.4, SNX18P25, IFIT1P1, OR13Z1P,
CTD-2270N23.1, AC055733.1, RP11-478C6.2, SNRPBP1, DNAJC19P6, RP11-5A11.1, OSTCP8, LRRC26, RP11-340I6.4, RP11-345I18.4, RP11-746P2.3, PSMA3P1, COQ10BP2, SCOCP1, RP11-234N17.1, FOXD4L1, FMO11P, RP1-13D10.3, H2AC1, TCF24, RP11-1H8.1, RP11-651K21.1, GABRA5, AC073415.2, RP11-107P7.1,
CIMIP2C, AC124312.1, RP11-406H23.5, ABCF2P2, PRR23B, RP11-261B23.2, AC005741.2, SUMO2P19, DUTP1, TRIM51EP, RSL24D1P1, AL135791.1, RP11-405P11.1, TRBV29OR9-2, RP11-342F17.1, RP11-293A21.2, RP11-15D14.1, RP11-430C7.2, RP11-109N23.6, RP11-895M11.2, FBXL21P, RP11-39E3.5, SNX18P7, DPRXP1, CRYZP2,
COX6B1P5, FAM43B, RP11-373A6.1, ZNF679, RP11-493G17.4, HNRNPLP2, NUPR2, CR392000.1, GS1-111G14.1, RP11-424E7.3, AC062022.1, RP11-637O19.3, HNRNPMP1, RCC2P4, RPSAP35, ANKRD20A10P, RP11-577H5.1, C9orf43, LDHAL6FP, SMC6, RP11-578F21.1, HMGB3P4, SMCO3, CTD-2278B20.1, AURKAP1,
KCNF1, AC138517.5, AC090945.1, RPL35AP23, ZC3H11B, RP11-578F21.13, RP11-456J20.1, ZMYND19P1, RP11-529H22.1, RP11-458I4.2, SUDS3P1, RP11-366M4.14, MYCN, OR5H4P, RP11-313C15.2, RP11-11N6.1, SSU72L6, BRD7P4, MRPL35P3, LYPD2, OXCT2, RP11-50D9.4, RP11-586E1.1, RPL23AP67, AC079355.1,
RBPMS2P1, CDK2AP2P3, RBBP4P1, TSHR, RP11-384B12.2, ZDHHC22, RP11-33E24.3, CYP27B1, RIPPLY2, FTLP8, SLC10A1, STRCP1, RP13-395E19.2, RP11-801G16.2, VWC2L, DOCK8-AS1, SETP10, NBAS, RP4-595K12.1, PFN1P3, LORICRIN, FAM163A, AC005229.5, ZNF727, RP11-193I22.2
